# localized junctional epidermolysis bullosa, non-Herlitz type

Organism: Homo sapiens
Source: GenCC gene-disease validity submissions

Genes (2):
- ITGB4 (integrin subunit beta 4): supportive (autosomal recessive, Orphanet)
- COL17A1 (collagen type XVII alpha 1 chain): supportive (autosomal recessive, Orphanet)

Identifier: MONDO:0016673
